Disease: multiple congenital anomalies-hypotonia-seizures syndrome 4
Species: Danio rerio
Database: Alliance of Genome Resources disease annotations
Description: A multiple congenital anomalies-hypotonia-seizures syndrome characterized by onset in the first months of life of refractory seizures and severe global developmental delay that has material basis in homozygous or compound heterozygous mutation in the PIGQ gene on chromosome 16p13.3.
Identifier: DOID:0112213
Synonyms: DEE77; developmental and epileptic encephalopathy 77; early infantile epileptic encephalopathy 77; EIEE77; glycosylphosphatidylinositol biosynthesis defect 19; GPIBD19
Parent terms: is a early infantile epileptic encephalopathy; is a autosomal recessive disease; is a multiple congenital anomalies-hypotonia-seizures syndrome; is a developmental and epileptic encephalopathy; is a Glycosylphosphatidylinositol Deficiency
Evidence codes: IEA electronic annotation

Associated genes (1):
- pigq (phosphatidylinositol glycan anchor biosynthesis, class Q): implicated via orthology, IEA based on PIGQ (Hsa)
